GO term: positive regulation of dendritic cell differentiation
Species: Mus musculus
Database: Gene Ontology annotations
Description: Any process that activates or increases the frequency, rate or extent of dendritic cell differentiation.
Identifier: GO:2001200
Parent terms: is a positive regulation of leukocyte differentiation; is a regulation of dendritic cell differentiation
Regulates: positively regulates dendritic cell differentiation
Aspect: biological process
Evidence codes: IEA electronic annotation; IMP mutant phenotype; ISO sequence orthology

Genes annotated directly (4):
- Ager (advanced glycosylation end product-specific receptor): involved in, IEA; ISO
- Cd40lg (CD40 ligand): involved in, ISO
- Hmgb1 (high mobility group box 1): involved in, IEA; ISO
- Zbtb46 (zinc finger and BTB domain containing 46): acts upstream of or within, IMP (positively regulates dendritic cell differentiation) PMID:22615127
